Gene set: phosphate ion transport (GO:0006817)
Species: Drosophila melanogaster
Database: FlyEnrichr library GO Biological Process 2018
Set type: genes annotated to a Gene Ontology biological process

Genes (10):
- Dic3 (Dicarboxylate carrier 3)
- Dic4 (Dicarboxylate carrier 4)
- Bmcp (bmcp)
- Mpcp2 (Mitochondrial phosphate carrier protein 2)
- NaPi-III (Na[+]-dependent inorganic phosphate cotransporter type III)
- dmGlut (Dietary and metabolic glutamate transporter)
- Mpcp1 (Mitochondrial phosphate carrier protein 1)
- Dic1 (Dicarboxylate carrier 1)
- Dic2 (Dicarboxylate carrier 2)
- CG16736 (uncharacterized protein)
